Organism: Homo sapiens
Source: Enrichr library Rummagene signatures
Set type: gene sets mined from supplementary tables of open-access papers
Resource: https://rummagene.com/

Labelled up (1301):
PYGB, TXN, CYB561, PDE5A, ARHGAP10, SUSD1, SERPINE1, NR2F1, GDAP2, DLGAP4, TBC1D16, MCU, USO1, TBCC, CARS1, SP100, CHPF, CHPF2, FAM13B, GRAMD2B, NRP2, BTN2A1, PPP2R5B, GPX8, TMED7-TICAM2,
GMPPA, PIP4P2, S100A11, ID3, SPHK2, TAGLN2, GLIPR1, CHAC1, DRAM1, OAZ1, CORO2B, RASSF8, SPATS2, MAP3K11, DSE, CA5B, H4C4, TTLL7, LYPD6B, SPEG, ZMAT3, SLC75A1, NUCB2, SIRPA, BTN2A3P,
ITPRID2, CCDC6, LIPA, LIMK1, CYP1B1, UST, MEIS3P1, CTNNAL1, ITGA5, TNPO1, TAF13, RRBP1, QSOX1, NPLOC4, MSRB3, ATP6V0E1, CLIC1, TSPYL6, ARSB, RAB3GAP2, RUBCN, POLR3H, ERCC5, VIM, CBLB,
F2R, KPNA3, LGALS3, RAB32, RSAD2, MTHFD2L, LPCAT1, AKR1C2, ZC2HC1A, TRIM16L, RAB1C, NIBAN2, BCAR3, UBQLN1, SCYL2, ETV5, EPHA2, SIL1, PLA2R1, KCTD9, FKBP11, SLC25A30, LRRFIP2, TMEM70, CEP170B,
SEPTIN10, HHIP, EPAS1, RNASE4, RAD50, RGS4, SOCS2, PPM1K, MAP4, SLC44A2, SESTD1, GET1, LRRC42, NACC2, HSPB1, SLC15A3, CCN1, MAN2A1, VMO1, DAAM1, HEBP1, VRK2, CCNYL2, TNFRSF10A, H4C8,
KANK1, KCTD13, H4C3, ARL6IP5, RBCK1, IFIH1, MFSD1, SMG7, NME4, BABAM1, NPDC1, FRMD8, CTNNA1, ACTR3, NAMPT, LDHA, H4C6, TMEM54, GATA2, TTC1, MCAM, S100A13, CXCL1, C1GALT1, FSCN1,
NPTN, ADPGK, GMFB, ITGB1, GAB2, AGRN, OSBPL10, KLF5, ARHGEF5, GNG12, PRR5L, TGFB1, RFK, PLK3, CTSB, PAPSS2, SAT1, SDC3, EMP1, SACK1G, AKR1C3, FAM177A1, SLC38A1, DUSP5, NIPAL3,
CDK7, H4C5, MIER2, CYB5R3, GLTP, ACSL4, SNX29P2, NTN4, GLRB, EHD3, SFXN3, CDKN2B, RGMB, CYB5A, EMC7, JUN, MTURN, PARP14, TBC1D2, MCOLN2, ZNF274, NUMBL, UBR1, ADGRE2, AKR1B15,
MAK16, ANKRD6, ANTXR2, AKT1S1, SLMAP, ARHGEF28, TSPAN17, APOL2, TRIM39, GOLIM4, P4HA3, FOSL1, ID2, CD59, DCPH1, TGIF1, ETF1, ENTPD7, SMUG1, HFE, AGFG2, CDC42BPA, ODR4, MR1, MRAS,
RAB11FIP5, RNF212, TIMP1, RNASEH1, MSN, L3HYPDH, LRRC8D, FTH1, CBS, ASPH, UAP1, ATOH8, CROT, CHPT1, SLC25A26, EHD2, DAPK3, PSMD2, PTPRK, STK17B, TSPAN5, H2AC18, CPA4, AKR1B1, DBN1,
TPM2, SSU72, CCND2, ZHX2, BCORL1, MAP3K3, EPG5, MTCL1, LRP10, DPH3, TNFRSF11B, MYL12B, CLIC4, SLC16A2, EIF6, IDS, RUNX1, SRXN1, ARHGAP26, SHB, ZG16B, FADS3, RBMS2, TAP2, PTGER4,
PKM, HGS, PYROXD1, DKK3, FN1, NXPE3, PSG4, H2BC13, TCP11L1, STX2, DKK1, PGD, DOK4, NLRP1, RASAL2, NRBP2, LURAP1L, SPR, FLYWCH1, PDGFD, CAVIN1, CACNA1A, AMD1, FKBP1B, SMURF2,
SNX24, AGPAT2, DCUN1D3, SPATA18, KIF3C, ALPK2, BCL7B, RIPK2, BCL2L1, DGKA, LGALS1, PPP1R18, GCLM, DPP4, ENAH, COMP, TNFRSF21, VAT1, JADE2, SAMD4A, NOL6, PLEKHO2, EIF2AK3, DMPK, IFI27,
PLAT, STAT6, DCBLD2, SAMD14, NF2, LY6E, NRK, MOSPD2, DPH3P1, CAPN2, UGDH, TRIM16, SLC44A1, ANPEP, ZNF622, ADI1, ADD1, MAST2, DZIP1, CAP1, GBE1, OAS2, ARHGAP22, MAPK9, CYLD,
WARS1, NSMCE1, DUSP10, NCLN, RRAS, SLPI, NR2F2, PLEKHO1, GBP1, NFKB2, SWAP70, SNX29, CCDC92, TMSB10, CRYZ, DYNC1H1, EOLA1, PARP12, SGCB, PARVB, KPNA1, FIBIN, CCL2, GBP3, LZTR1,
ATP11C, TNFRSF10B, PVR, GBP2, STK39, NSF, MYL6, TMTC1, KRT7, PIGG, TMEM217B, PPP1R3C, MAFK, ETHE1, NT5C2, ADK, STUB1, RCAN1, PCGF1, LRP12, UHRF2, FAM171A1, CHST3, LOXL2, FAM114A1,
NBL1, TMEM171, IGFBP6, TNS3, PPP2R1B, ITGA3, ATG4A, GRP, ATP6V1F, AKR1C1, ITGA2, ATG101, BIN1, GSTO1, NDEL1, PNPLA2, AVEN, SEMA4F, KIAA0513, MAX, GBA1, AFAP1, MEGF6, P3H2, H4C13,
H4C9, DPYD, ALKBH6, SPHK1, IFI44L, TAF7, GABARAPL1, PPP1R15A, AOX1, SLFN12L, FOXP4, TSPO, EPHA4, XAF1, ARRDC3, PXN, MME, VPS37A, CYBRD1, ZNRD2, IFIT2, PLS3, NIPA1, ENTREP3, MBOAT7,
COMMD9, IKBKG, ATP11A, TLR4, DPY19L1, CAB39L, AVPI1, FBXL2, NHERF1, INF2, FRMD8P1, YKT6, GAS1, KCTD4, CUL4B, ABCC3, CTTNBP2NL, ADAMTS1, TMED7, HABP4, MAOB, GLS, GOLM1, ADAM15, PLIN3,
PICALM, GYPC, PPP1R12A, USP41P, RRAS2, MED10, SP110, ME1, FBXO10, TNK2, SEL1L, CLIP3, CAPZA1, SLC38A2, UCHL1, SLC9B2, RNF145, DSTN, APC, TIGAR, EOLA2, PSG8, HIF1AN, TNFRSF10D, DSP,
LARGE1, BAG3, HOMER3, PAWR, YPEL5, GNAI2, WDR1, GPN1, TXNRD1, IRF7, RANBP9, BTBD3, CAPN1, GNPTAB, MEIS3P2, TPM3, BTN2A2, LAMC2, SERP2, OLA1, GNAI1, TMEM14A, RPS6KB2, LASP1, PJA2,
PLBD2, PRSS12, PCNX1, DOCK7, NOG, CLCA2, RUSC2, CDH11, PAM, MFAP5, REEP5, SLC10A3, IFI27L2, PAFAH1B2, CDIP1, YWHAQ, DTX2, RAB6B, DDA1, PXDN, DST, KLF6, ALDH3A2, GPR176, ITGA4,
GNB1, NFKBIZ, H4C2, FAM219A, RALGPS2, CMTM7, AP1S1, FCHSD1, CDC42EP3, BDNF, TFPI, MVP, METTL8, PTRH2, CD55, SLFN12, SH3BGRL3, LHFPL2, RAB3B, TNIK, SSBP2, SLC22A23, RHBDF1, TANC2, SQSTM1,
TRADD, CCDC149, RETSAT, TAGLN, GLRX, PLCB1, CITED4, CKAP4, IQGAP1, RABAC1, TMED3, BOLA2B, PPME1, PSG3, KLHL21, ACTB, TUBA1A, VKORC1, COTL1, MARK4, H2AC19, CHMP4C, PLXNA3, OAS1, FAM174A,
DDR2, UGP2, DDX60, TDRD7, NCOA3, KIFBP, PHACTR2, RNF112, EEIG1, AEN, MET, SLC39A11, PALM2AKAP2, CXCL3, UBALD1, RASSF1, PSG6, TPD52L2, TSPYL1, TRIM21, AP5Z1, SPTBN2, INPPL1, MYO5A, AXL,
PDGFC, CSNK1G3, BPGM, ALDH1A3, CBX6, PKD2, STC1, ARHGAP31, CCNYL1, ACTN1, HSPH1, DAB2, ITGA1, IFT54, SVIL, THADA, NCEH1, SHFL, CBR1, GRAMD1B, H2AC4, MXD4, CEACAM5, H4C1, PDE8A,
BCL2L2, TFE3, MAP1LC3B, MED15, FKBP1A, PARP4, NCS1, ATP1B3, MYL12A, GFPT1, CLINT1, MYPN, FICD, TPBG, ODAPH, CARM1, CEPT1, GOLGA3, MYADM, RCAN2, ARHGEF2, DNAJB9, EFHD2, H2AC8, STOML1,
A1BG, TTPAL, CAPG, DTX4, CDKN2A, SH2D5, TNFRSF12A, SLC25A22, CERT1, RNASEK, RFTN1, HTR1D, RTL8C, IL13RA2, VGLL3, EBNA1BP2, NPAS1, BTBD7, DHRS7, GABARAPL3, CDIN1, PI4K2A, OSGIN1, EML1, SCAF1,
SEL1L3, CLIP1, DYRK1B, SEC22B, PLP2, USP14, TMEM245, MAML2, MYPOP, HTATIP2, ABCC1, LIMCH1, DYNLT3, TALDO1, HSD17B11, CREB3, RPS6KA3, WFDC1, LAYN, CD44, KCNT2, FLNA, TRIOBP, CLDN1, PDLIM7,
MAPK12, HERC6, TRIM8, RAB3GAP1, IFIT3, CXCL2, CEACAM1, MBP, CLCN3, HELZ2, CALU, SIRT7, ATOX1, SRGN, LACC1, CMKLR2, LAMA4, ADGRF1, TPM4, CYSTM1, TUBB2A, CNTN3, TPR, SPTBN1, FKBP14,
CDC42EP1, MYOF, BRSK1, AHRR, DNAJB4, CCND1, ZFC3H1, PALLD, SPOPL, EVC, GALNT12, DCLK1, DUSP6, TPRG1L, CFL2, FEZ2, FAM24A, CNKSR3, EXOC6B, SERPINB8, DOCK10, SCPEP1, BOC, PKP4, SHC1,
SELENOW, ATL1, ARG2, MLLT11, PPP3CA, PHLDB2, MICOS10-NBL1, CCDC50, PLA2G4A, WDR44, FSTL3, PMM1, CCNYL3, H2BC5, FBXL4, CD9, MX2, PRR16, WDR43, SLC1A1, MDGA1, LPAR1, PARP9, SPACDR, STRADB,
MAFG, AIFM2, KIAA0930, MAP4K5, INO80B, SH3RF1, USP53, TRIO, CCPG1, LRRC32, SCG2, ESYT2, ERCC6, KCTD1, RTN4, LMNA, SLC3A2, CCDC80, EGLN2, MYZAP, BMERB1, H4C15, ADGRE5, IFIT1, CPEB1,
TUSC3, ETNK1, PLIN2, NENF, THBS3, ARF4, NABP1, FEZ1, PHLDA2, ATP9A, CNRIP1, ENTPD6, SP140L, PRDX1, SHQ1, SLC25A28, PRKAG2, EGFL7, DUSP1, FMNL2, LIMA1, GLUL, FAS, NMT2, P4HB,
ANXA2P2, FYN, CSTB, TRIP12, RALA, EREG, PPA1, BBS7, MAFF, BTG1, ZCCHC7, PLK2, QPCT, BIN3, TMEM200A, TSPYL2, MTRR, RND3, IFI27L1, CCSER2, NDUFAF2, CAVIN3, ATP10D, CCDC28A, RTCA,
MFGE8, NDST2, SPAG1, MAPRE3, EEF1A2, RBPMS, S100A10, EHBP1, GATAD2A, ANXA11, PRNP, STX12, MGST1, SCN9A, PDCD1LG2, MX1, MITF, GUK1, PAFAH1B1, KCNE4, H4C14, MOSPD1, SH3PXD2A, UFD1, SLFN5,
LRRN3, UBE2H, EMP3, SHISA4, SH3D19, SH3BP5L, PPP6R1, CD151, EXOSC4, ATG2A, THBS2, PSMD14, RNF217, BASP1, PROS1, RNF103-CHMP3, CAMK2D, ZYX, AKR1B10, AKR1C4, GSR, GLIPR2, RAB1B, SEMA3A, SPIRE1,
ZHX3, EPS8, TRAPPC1, CCDC9B, GSDME, MARCHF4, IFIT1B, TLE4, CERCAM, BOLA2, BTBD19, HECW2, EPS15, TMEM167A, PTGS2, TGM2, DDIT3, LYSMD2, ZNFX1, NR3C1, GNPDA2, TMEM250, GOLGA2, ANXA3, FLAD1,
MEIS3, PIR, CHMP1B, GNPNAT1, USP18, SEC14L2, FST, SNAI2, EPGN, PCYT1A, REXO2, CMIP, TRAPPC4, RECK, AIDA, SOCS6, PCDH10, NEXN, FAM89B, ABCC4, ZDHHC2, CSRP1, HSPB8, STK40, GADD45A,
CCDC71L, MYO1E, NRBF2, UPP1, RHOG, PEA15, HMGA1, MGAT5, AMPD3, PEAR1, CCDC18, PLCXD2, MAPKAP1, PLAUR, G6PD, MARCHF5, PLPP1, PRRX1, BHMT2, ANKRD42, GUCY1A2, LAMC1, NAB2, CDC42EP4, GPRC5A,
DCUN1D4, CMPK2, STC2, ABL2, WDR47, PYGL, HYCC1, SMYD2, TFPI2, FKBP1C, RTL8A, FHL1, NCDN, H4C16, NADK, TBC1D23, PSG1, L3MBTL3, HLCS, KLC2, VAMP4, FZD7, RSU1, UBC, CCNQ,
MRGPRX2, SUGT1, MAP1B, JUND, SLC16A3, CACNA2D3, PMAIP1, BTBD10, GSPT1, UBFD1, MAPK7, STAM, STXBP1, AMPD2, SPX, GDF11, H4C11, KAT2B, SERAC1, ARHGAP18, HSPB6, PTP4A2, LDAF1, PLCB4, GALNT1,
SGMS2, DUSP4, NOP10, KCTD17, POLR2M, NUDT6, ATP2C1, MAP1S, NRIP3, DOCK4, PPDPF, DBNDD2, ITPRIP, MARCKS, JAG1, TUBE1, MCFD2, SEPTIN9, GALNT5, TSLIG3A, AHNAK, CALD1, LRRC8A, SYNC, RHOC,
PIEZO2, TENT5A, PIEZO1, DAGLB, KIF3B, PERP, CD63, YWHAH, TTC7B, OGFR, PTX3, VEPH1, PCDH9, TMOD3, HTT, ELOC, PML, CREM, YWHAZ, TSPAN7, PSG9, JCAD, CPPED1, OPTN, TMEM217,
RTL8B, SLC7A11, HEATR5A, OCIAD2, TMBIM1, BCL10, UBE2A, CARS2, GTPBP2, SLC41A2, MAP4K4, RIGI, SLC1A5, CTXN1, OAS3, CADM3, SNTB2, MKLN1, AAK1, PRR13, NOTCH2, PLSCR4, ZNF668, SIN3B, LPCAT2,
WNK4, LMAN1, CPEB2, TGFBR2, RMND1, TAGLN3, AZI2, MEAK7, APOL1, ENG, CYB561D2, ANXA1, ASPHD1, HBEGF, NEK7, ABHD6, MMP12, PRSS23, PTGES, SETD7, PLOD2, ATP6V1E1, CORO1C, ALDH3A1, BLZF1,
ACOT7, SRF, ADGRB2, PHLDA3, CLMP, DCTN1, RNF19A, PPP1R12C, CFLAR, RAP1GDS1, RHOJ, PTP4A1, IL4R, PRKCH, JOSD2, ZEB2, VAMP3, MBNL1, BST2, MTPN, ACTA2, FXYD5, DHRSX, DDAH1, SP140,
CDKN1A, ZMIZ2, PSG7, DOK1, ATP6V1D, CEACAM6, MYL9, SAMD9L, PRPS1, DNAJB14, TMX4, RAB10, FBXO33, ARHGDIA, ESM1, NDRG1, TBC1D19, IMPDH1, SMIM14, BMPER, HMOX1, ZCCHC17, UBE2E1, CELF2, PELO,
UBASH3B, RAB23, UTRN, TNFRSF10C, SLC2A6, CD68, ISG15, CD14, LARP6, HERC4, LOX, CDK17, PISD, MFAP4, DYNC1LI1, FGF2, RIN3, G3BP2, LPP, FTL, WIPI2, BAMBI, H4C12, RCN1, FAM107B,
TOR1AIP2, CPED1, MRGPRF, KITLG, SH3KBP1, GCOM1, ATOSB, JSRP1, MRGPRX3, CD82, TNFAIP8, MAP1A, LRP3, AFF1, EPB41L3, RIC8A, S100A6, OSTF1, MGLL, FAM24B, PIK3R3, S100A16, RNF187, VCL, CAV1,
CEACAM7, SELENOM, XPO6, FURIN, PIP5K1C, SECTM1, DLG1, STING1, SECISBP2L, H1-2, IARS1, CHMP5, EXT1, EZR, SAMHD1, FLNC, NQO1, LRPAP1, DEXI, GNAQ, MXI1, PLEKHM1, MAP1LC3B2, CHMP3, COPZ2,
IFI44, ANXA2, CDC37, SASH1, SCRN1, EEA1, F2RL2, ITGA6, SESN3, SNAPC2, SAR1A, PLAU, VASP, CAV2, ATP8B1, PRKACB, FBXL19, TUBB6, ARMCX2, ATF4, PPM1H, ACOT9, ARSJ, FGF1, MSANTD3,
GAB4

Gene list: PMC7198491-41598 2020 64311 MOESM5 ESM.xlsx-M5 - P0 V P4 Up-target Id
Study: PMC7198491
